ATP-activated inward rectifier potassium channel activity
Homo sapiens, Harmonizome dataset GO Molecular Function Annotations 2025

Catalysis of the transmembrane transfer of a potassium ion by an inwardly-rectifying voltage-gated channel, where the inward rectification is due to a voltage-dependent block of the channel pore by ATP. An inwardly rectifying current-voltage relation is one where at any given driving force the inward flow of K+ ions exceeds the outward flow for the opposite driving force. (Gene Ontology, GO_0015272)

Link: http://amigo.geneontology.org/amigo/term/GO:0015272
Set type: molecular function
Association: gene-molecular function associations from curated gene annotations
Measurement: association by literature curation

Genes (6):
- ABCC8 (ATP binding cassette subfamily C member 8)
- KCNJ10 (potassium inwardly rectifying channel subfamily J member 10)
- KCNJ11 (potassium inwardly rectifying channel subfamily J member 11)
- KCNJ8 (potassium inwardly rectifying channel subfamily J member 8)
- KCNJ1 (potassium inwardly rectifying channel subfamily J member 1)
- ABCC9 (ATP binding cassette subfamily C member 9)
